# larval A1-7-innervating DA1 motor neuron

Organism: Drosophila melanogaster
Source: Alliance of Genome Resources curated wild-type expression

Motor neuron that innervates the internal dorsal acute muscle 1 of larval abdominal segments A1 to A7. Its dendritic arborization occupies the lateral domain of the ventral nerve cord neuropil. It exits the ventral nerve cord via the anterior root of the intersegmental nerve and innervates the DA1 muscle with type Ib boutons (Landgraf et al., 1997; Hoang and Chiba, 2001). By embryonic stage 16, it has a short contralaterally projecting neurite extending into the posterior commissure.

Genes expressed here (1):
- eve (even skipped): (embryonic stage 16, immunohistochemistry) PMID:12417636; (third instar larval stage, in situ reporter) PMID:26880545

Identifier: FBbt:00110220
Synonyms: A1-7 aCC motor neuron; A1-7 aCC neuron; A1-7 MN1-Ib; A1-A7 MN-DA1; abdominal aCC neuron
Parent terms: is a larval DA1 motor neuron; is a abdominal segment motor neuron; is a larval dorsal A1-7-innervating ISN motor neuron
